# L-threonylcarbamoyladenylate synthase activity

Organism: Mus musculus
Source: Gene Ontology annotations
Aspect: molecular function
Evidence codes: IBA biological aspect of ancestor; IEA electronic annotation; ISO sequence orthology; ISS sequence or structural similarity

Catalysis of the reaction: L-threonine + hydrogencarbonate + ATP = L-threonylcarbamoyladenylate + diphosphate + H2O.

Genes annotated directly (1):
- Yrdc (yrdC domain containing (E.coli)): enables, IEA; ISS; IBA; ISO

Identifier: GO:0061710
Parent terms: is a nucleotidyltransferase activity
